# Coloboma cleft lip/palate and mental retardation syndrome

Organism: Homo sapiens
Source: Enrichr library Rare Diseases AutoRIF ARCHS4 Predictions
Set type: genes associated with a disease
Resource: https://amp.pharm.mssm.edu/geneshot/

Genes (200):
A1CF, A2M, ABCB11, ABCB4, ABCC2, ACSL4, ACSS3, ACTR1A, ADH6, AFM, AGT, AGXT, AHSG, AKR1C4, ALB, ALDH4A1, AMBP, ANG, ANGPTL3, ANXA6, AOX1, AP2M1, APCS, APOA2, APOA5,
APOB, APOC4-APOC2, APOH, APOM, ARG1, ASGR1, ASGR2, ATAT1, ATRN, ATXN7L3B, BAAT, BLCAP, BPIFB2, C2, C2orf72, C3, C4A, C4BPA, C4B_2, C6, C8A, C8B, C9, CFHR2, CFHR4,
CFHR5, CFI, CFL1, CHST15, CNN2, CORO1C, COTL1, CP, CPB2, CPN1, CRMP1, CYP2C8, CYP2C9, CYP4F3, DBN1, DCTN1, DHRS2, DPYS, DPYSL4, DPYSL5, EIF4G2, EXOC7, F11, F13B, F2,
F5, F7, F9, FEZ1, FGA, FGB, FGG, FGL1, FMO5, FNBP1L, FTCD, G6PC1, GLUD1, GPC3, HAL, HGD, HLF, HNRNPK, HP, HPR, HPX, HSD17B6, IGF2R, IGFBP1, IGFBPL1,
INA, INHBC, ITIH1, ITIH2, ITIH3, ITIH4, JPT1, KLC1, KNG1, LASP1, LIN7A, LSS, MACROH2A2, MAGED1, MAGED4B, MAT1A, MATN3, MBL2, MBNL3, MLLT11, MST1, MST1P2, MTND4P20, MYH9, NBAS,
NIPSNAP1, NOMO1, NOMO2, NONO, NOP9, NRBP1, NREP, ORM1, ORM2, PAH, PCBP4, PGAM1, PGK1, PKM, PLG, PLPPR2, PNMA1, PODXL2, POR, PPP2R1A, PPP5C, PROC, PRODH2, PTTG1IP, RAD51AP1P1,
RAF1, RELN, ROBO1, RP11-404G16.2, RPS6KA3, RRAGA, RTN3, RUSC2, SEMA4G, SEPTIN9, SERPINA1, SERPINA11, SERPINA3, SERPINA4, SERPINA5, SERPINA7, SERPINC1, SERPIND1, SERPINF2, SH3BP4, SLC13A5, SLC2A2, SLC38A3, SLC39A14, SLCO1B1,
SMARCB1, SMLR1, SNTB1, SPTAN1, TF, TLX2, TMEM198, TRPC4AP, TUBA1A, TUBB, TUBB2A, TUBB2B, TUBB2BP1, TUBB3, UBA1, UGT2B10, UGT2B4, USP11, USP5, VAV2, VCP, VTN, WDR1, YWHAQ, ZYX
